Organism: Homo sapiens
Source: DisGeNET, all sources
Class: Disease or Syndrome

Score 0.1 to 0.3 (1):
- NAXE (NAD(P)HX epimerase)

Score below 0.1, mostly text-mined (5):
CSF2, CYLD, LAMC2, TNMD, MFT2

Disease: Cerebellar edema
UMLS: C4316985
